Organism: Homo sapiens
Source: KEA3, mentha library
Content: binding partners from mentha

Interacting proteins (43):
- BAX (BCL2 associated X, apoptosis regulator)
- BCL2 (BCL2 apoptosis regulator)
- BCL2L1 (BCL2 like 1)
- CANX (calnexin)
- CCT2 (chaperonin containing TCP1 subunit 2)
- CCT4 (chaperonin containing TCP1 subunit 4)
- CDC42 (cell division cycle 42)
- COIL (coilin)
- CTDNEP1 (CTD nuclear envelope phosphatase 1)
- EVC2 (EvC ciliary complex subunit 2)
- FAF2 (Fas associated factor family member 2)
- FAM187B (family with sequence similarity 187 member B)
- GJA5 (gap junction protein alpha 5)
- ILK (integrin linked kinase)
- KSR1 (kinase suppressor of ras 1)
- LAMP1 (lysosome associated membrane protein 1)
- LDHD (lactate dehydrogenase D)
- LMNA (lamin A/C)
- LNX1 (ligand of numb-protein X 1)
- MAP2K1 (mitogen-activated protein kinase kinase 1)
- MAP2K7 (mitogen-activated protein kinase kinase 7)
- MAP3K7 (mitogen-activated protein kinase kinase kinase 7)
- MAPK8 (mitogen-activated protein kinase 8)
- MAPK8IP1 (mitogen-activated protein kinase 8 interacting protein 1)
- MAPK8IP2 (mitogen-activated protein kinase 8 interacting protein 2)
- MMGT1 (membrane magnesium transporter 1)
- NFATC2 (nuclear factor of activated T cells 2)
- PLGRKT (plasminogen receptor with a C-terminal lysine)
- RAN (RAN, member RAS oncogene family)
- RBX1 (ring-box 1)
- SPINT2 (serine peptidase inhibitor, Kunitz type 2)
- SRPRB (SRP receptor subunit beta)
- TCP1 (t-complex 1)
- TCTN2 (tectonic family member 2)
- TCTN3 (tectonic family member 3)
- TMEM14B (transmembrane protein 14B)
- TMEM17 (transmembrane protein 17)
- TMEM205 (transmembrane protein 205)
- TMEM216 (transmembrane protein 216)
- TMEM67 (transmembrane protein 67)
- TMPRSS3 (transmembrane serine protease 3)
- TP53 (tumor protein p53)
- ZNRF4 (zinc and ring finger 4)

Kinase: VRK2 (VRK serine/threonine kinase 2)
